Organism: Drosophila melanogaster
Source: FlyBase gene groups

Members (8):
- CG2065 (uncharacterized protein)
- CG2070 (uncharacterized protein)
- CG30491 (uncharacterized protein)
- CG30495 (uncharacterized protein)
- CG3842 (uncharacterized protein)
- CG7675 (uncharacterized protein)
- naz (nazgul)
- Rdh1 (Retinol dehydrogenase 1)

Gene group: All-trans-retinol dehydrogenases (nadp-dependent) (RDH-NADP)
Identifier: FBgg0001688
Parent terms: subgroup of Alcohol dehydrogenases (nadp-dependent) (AKR)
